HLR1 (Saccharomyces cerevisiae): relations recorded in curated interaction databases

HLR1 interacts with ART5 (IntAct) [PMID 17559233]; ATG13 (IntAct) [PMID 17559233]; CCR4 (BioGRID) [PMID 29158339]; CDC25 (IntAct) [PMID 17559233]; CDH1 (IntAct) [PMID 17559233]; LRE1 (IntAct) [PMID 17559233]; LSP1 (IntAct) [PMID 17559233]; MAF1 (IntAct) [PMID 17559233]; MCM10 (IntAct) [PMID 17559233]; MHP1 (IntAct) [PMID 17559233]; MKS1 (IntAct) [PMID 17559233]; NPR1 (IntAct) [PMID 17559233]; PEF1 (IntAct) [PMID 17559233]; PTK1 (IntAct) [PMID 17559233]; PTK2 (IntAct) [PMID 17559233]; RAI1 (IntAct) [PMID 17559233]; RBL2 (IntAct) [PMID 17559233]; RCN2 (IntAct) [PMID 17559233]; ROD1 (IntAct) [PMID 17559233]; RPS3 (IntAct) [PMID 17559233]; SAP1 (IntAct) [PMID 17559233]; SLX4 (IntAct) [PMID 17559233]; SND1 (IntAct) [PMID 17559233]; SNT1 (IntAct) [PMID 17559233]; SSA1 (IntAct) [PMID 17559233].
HLR1 interacts with SSA2 (IntAct) [PMID 17559233]; SYT1 (IntAct) [PMID 17559233]; UTP6 (IntAct) [PMID 17559233]; XBP1 (IntAct) [PMID 17559233].